Organism: Homo sapiens
Source: SignatureDB (Staudt laboratory)

Genes (149):
ACTR2, ADAM10, ADPGK, AGPS, ANAPC5, ANKFY1, API5, ARFGEF1, ARIH2, BMAL1, ATF2, ATG5, TMEM230, CAB39, CANX, CAPN7, CAPRIN1, CASP8, CBFB, CCDC6, CCNYL1, CCT2, CD46, CDC5L, CDV3, COPA, CREB1, CRKL, CSNK1A1, CTDSPL2, CUL4B, CYP51A1, DAZAP2, DCTN5, DDX3X, DHX9, DUSP1, EIF1, EML4, FAM76B, FAS, FKBP15, FLI1, FOXJ3, FOXN3, FXR1, FYTTD1, GNS, GOPC, GTF2I, GUF1, HIPK3, HNRNPC, HSPA4, IKZF1, ITGA4, KBTBD4, EFCAB14, BLTP1, KLF3, MAP3K1, MAP3K7, MAPK1, MARCHF6, MBP, MCL1, MFN2, MFNG, MLLT10, MOB1A, MRPS10, STK26, MTMR1, MYSM1, NCOA2, NDRG3, NEAT1, NFYA, NIN, NMD3, NNT, NONO, NRAS, NUS1P1, ORMDL1, PAPOLA, PATL1, PCGF5, PHTF2, PICALM, POLDIP3, PPFIA1, PRKAB1, PRKAR1A, PRP4K, PSEN1, PSME3, PSPC1, PTPN11, RAB5A, RAB8B, RALB, RALGAPB, RBM22, RBM33, RERE, RNF38, RNFT1, PTBP3, RYK, SCYL2, SEC61A1, SEPTIN2, SERP1, SETX, SGPP1, SLAIN2, SLC39A6, SLC4A7, SLMAP, SOS2, SPAST, SRSF5, STAT5B, STX16, SYPL1, TAB2, TBC1D5, TMED2, CDC50A, TMX1, TNKS2, TOR1AIP1, TRAM1, TSN, TUBGCP3, UBXN4, UFM1, USP34, USP47, VAMP3, WAC, WDR1, XRN2, YIPF5, YWHAE, YWHAZ, ZBTB18, ZRANB2

Gene set: BLOOD MODULE 2 9 UNDETERMINED
